asymmetric cell division
Macaca mulatta, Gene Ontology annotations

The asymmetric division of cells to produce two daughter cells with different developmental potentials. It is of fundamental significance for the generation of cell diversity.

Identifier: GO:0008356
Synonyms: asymmetrical cell division
Parent terms: is a cell division
Child terms with annotated genes: zygote asymmetric cell division (1); asymmetric neuroblast division (4); asymmetric stem cell division (2)
Aspect: biological process
Evidence codes: IEA electronic annotation

Genes annotated directly (1):
- INSC (INSC spindle orientation adaptor protein): involved in, IEA

Further genes annotated to more specific terms (7):
- ARHGEF2 (Rho/Rac guanine nucleotide exchange factor 2)
- DOCK7 (dedicator of cytokinesis 7)
- ING2 (inhibitor of growth family member 2)
- RGS14 (regulator of G protein signaling 14)
- SOX5 (SRY-box transcription factor 5)
- STRA8 (stimulated by retinoic acid 8)
- TEAD3 (TEA domain transcription factor 3)
